Disease: autosomal recessive intellectual developmental disorder 13
Species: Caenorhabditis elegans
Database: Alliance of Genome Resources disease annotations
Description: An autosomal recessive intellectual developmental disorder that has material basis in homozygous mutation in the TRAPPC9 gene on chromosome 8q24.
Identifier: DOID:0081098
Synonyms: intellectual disability, autosomal recessive 13; INTELLECTUAL DISABILITY-OBESITY-BRAIN MALFORMATIONS-FACIAL DYSMORPHISM SYNDROME; mental retardation, autosomal recessive 13; MRT13; TRAPPC9-RELATED CONDITION; TRAPPC9-RELATED DISORDERS
Parent terms: is a autosomal recessive intellectual developmental disorder
Evidence codes: IEA electronic annotation

Associated genes (1):
- trpp-9 (Trafficking protein particle complex subunit 9): implicated via orthology, IEA based on TRAPPC9 (Hsa)
